Von Willebrand Factor
Homo sapiens, Enrichr library PhenGenI Association 2021

Set type: genes mapped to variants associated with a trait
Resource: https://www.ncbi.nlm.nih.gov/gap/phegeni

Genes (62):
- ABO (ABO, alpha 1-3-N-acetylgalactosaminyltransferase and alpha 1-3-galactosyltransferase)
- ADGRG6 (adhesion G protein-coupled receptor G6)
- AHCYP5 (adenosylhomocysteinase pseudogene 5)
- ANKRD6 (ankyrin repeat domain 6)
- CARD10 (caspase recruitment domain family member 10)
- CDC42EP1 (CDC42 effector protein 1)
- CDH2 (cadherin 2)
- COX6A1P1 (COX6A1 pseudogene 1)
- DELEC1 (deleted in esophageal cancer 1)
- DTHD1 (death domain containing 1)
- EGFLAM (EGF like, fibronectin type III and laminin G domains)
- EGFLAM-AS4 (EGFLAM antisense RNA 4)
- EPB41L4A (erythrocyte membrane protein band 4.1 like 4A)
- EPB41L4B (erythrocyte membrane protein band 4.1 like 4B)
- ETNK1 (ethanolamine kinase 1)
- FLRT2 (fibronectin leucine rich transmembrane protein 2)
- FTLP19 (ferritin light chain pseudogene 19)
- GALC (galactosylceramidase)
- GPD2 (glycerol-3-phosphate dehydrogenase 2)
- HMGB3P23 (high mobility group box 3 pseudogene 23)
- HNRNPA1P47 (heterogeneous nuclear ribonucleoprotein A1 pseudogene 47)
- LETR1 (lymphatic endothelial transcriptional regulator lncRNA 1)
- LINC00474 (long independently transcribed non-coding RNA 474)
- LINC00547 (long independently transcribed non-coding RNA 547)
- LINC00571 (long independently transcribed non-coding RNA 571)
- LINC00615 (long independently transcribed non-coding RNA 615)
- LINC00974 (long independently transcribed non-coding RNA 974)
- LINC01567 (long independently transcribed non-coding RNA 1567)
- LINC02145 (long independently transcribed non-coding RNA 2145)
- LOC101929028 (uncharacterized LOC101929028)
- LOC400655
- LOC439933
- LSM12P1 (LSM12 pseudogene 1)
- MAGEA13P (MAGE family member A13, pseudogene)
- MAGEF1 (MAGE family member F1)
- MINDY3 (MINDY lysine 48 deubiquitinase 3)
- MRPL2P1 (mitochondrial ribosomal protein L2 pseudogene 1)
- MTND2P30 (MT-ND2 pseudogene 30)
- MTND2P8 (MT-ND2 pseudogene 8)
- MTND5P30 (MT-ND5 pseudogene 30)
- MYO10 (myosin X)
- NR4A2 (nuclear receptor subfamily 4 group A member 2)
- PSAT1 (phosphoserine aminotransferase 1)
- PSMD1 (proteasome 26S subunit, non-ATPase 1)
- RBBP6 (RB binding protein 6, ubiquitin ligase)
- RPL23P10 (ribosomal protein L23 pseudogene 10)
- RPL26P5 (ribosomal protein L26 pseudogene 5)
- RPS12P24 (ribosomal protein S12 pseudogene 24)
- RPS27P22 (ribosomal protein S27 pseudogene 22)
- SAFB2 (scaffold attachment factor B2)
- SCARA5 (scavenger receptor class A member 5)
- SIPA1L1 (signal induced proliferation associated 1 like 1)
- SLC25A5P8 (solute carrier family 25 member 5 pseudogene 8)
- SNRPEP4 (SNRPE pseudogene 4)
- STAB2 (stabilin 2)
- STXBP5 (syntaxin binding protein 5)
- TSPAN9 (tetraspanin 9)
- UFM1 (ubiquitin fold modifier 1)
- VPS8 (VPS8 subunit of CORVET complex)
- VTA1 (vesicle trafficking 1)
- VWF (von Willebrand factor)
- ZFYVE9P1 (zinc finger FYVE-type containing 9 pseudogene 1)
